Relations of Homo sapiens EVI2B in MSigDB transcription factor motif sets, through Pathway Commons

EVI2B has its expression controlled by GABPA; GABPB2; JUN; SPI1.